# non-syndromic X-linked intellectual developmental disorder 111

Organism: Mus musculus
Source: Alliance of Genome Resources disease annotations
Evidence codes: IEA electronic annotation; TAS traceable author statement

A non-syndromic X-linked intellectual disability characterized by different degrees of impaired intellectual development associated with motor, speech and behavioral impairments that has material basis in hemizygous or heterozygous mutation in the SLITRK2 gene on chromosome Xq27.

Associated genes (1):
- Slitrk2 (SLIT and NTRK-like family, member 2): implicated, TAS (Slitrk2<tm1.1Jwum>) PMID:35840571 | implicated via orthology, IEA based on SLITRK2 (Hsa)

Identifier: DOID:0060929
Synonyms: SLITRK2-RELATED CONDITION; XLID111; X-Linked Intellectual Developmental Disorder 111
Parent terms: is a non-syndromic X-linked intellectual disability
